Compound: PD094036
Species: Homo sapiens
Database: Probes & Drugs

Targets (16):
- GABRA1 (gamma-aminobutyric acid type A receptor subunit alpha1): biochemical pActivity 9.3
- GABRA2 (gamma-aminobutyric acid type A receptor subunit alpha2): biochemical pActivity 8.92
- GABRA3 (gamma-aminobutyric acid type A receptor subunit alpha3): biochemical pActivity 8.66
- GABRA4 (gamma-aminobutyric acid type A receptor subunit alpha4): biochemical pActivity 9.3
- GABRA5 (gamma-aminobutyric acid type A receptor subunit alpha5): biochemical pActivity 8.62
- GABRA6 (gamma-aminobutyric acid type A receptor subunit alpha6): biochemical pActivity 5.89
- GABRB1 (gamma-aminobutyric acid type A receptor subunit beta1): biochemical pActivity 9.3
- GABRB2 (gamma-aminobutyric acid type A receptor subunit beta2): biochemical pActivity 9.3
- GABRB3 (gamma-aminobutyric acid type A receptor subunit beta3): biochemical pActivity 8.92
- GABRD (gamma-aminobutyric acid type A receptor subunit delta): biochemical pActivity 9.3
- GABRE (gamma-aminobutyric acid type A receptor subunit epsilon): biochemical pActivity 9.3
- GABRG1 (gamma-aminobutyric acid type A receptor subunit gamma1): biochemical pActivity 9.3
- GABRG2 (gamma-aminobutyric acid type A receptor subunit gamma2): biochemical pActivity 8.92
- GABRG3 (gamma-aminobutyric acid type A receptor subunit gamma3): biochemical pActivity 9.3
- GABRP (gamma-aminobutyric acid type A receptor subunit pi): biochemical pActivity 9.3
- GABRQ (gamma-aminobutyric acid type A receptor subunit theta): biochemical pActivity 9.3
